# PMC9314343-41467 2022 31892 MOESM8 ESM.xlsx-FigS7d-CTCF In Promoter CTCF

Organism: Homo sapiens
Source: Enrichr library Rummagene transcription factors
Set type: gene sets mined from supplementary tables of open-access papers
Resource: https://rummagene.com/

Genes (474):
AAAS, AARS2, ABLIM3, ACCS, ADORA2A, ADPRS, AGFG1, AGR2, AHRR, AJM1, ALG5, ALKBH2, ALOX12B, ANKAR, ANKRD2, ANKRD31, ANKRD46, ANKRD52, ANKRD6, ANKS6, ANP32B, AP4E1, APBA3, API5, APP,
ARHGAP39, ARL2, ARL8B, ARPC3, ASF1A, ATMIN, ATP5ME, ATP5MJ, AXIN1, B3GLCT, B4GALNT1, BACH1, BECN1, BIRC2, BNIP1, BOLA3, BPTF, BRD7, BRWD3, BYSL, C1QBP, C1QL4, C1R, C1RL, CAB39,
CALB2, CALCA, CAMTA2, CARM1, CATSPERD, CBL, CCDC177, CCPG1, CD274, CD72, CD80, CDC73, CDCA8, CDHR3, CEACAM1, CEACAM5, CEACAM6, CEACAM7, CELF5, CEP120, CEP135, CES3, CFAP251, CFAP276, CFAP54,
CFAP58, CFAP74, CHD1L, CIAO3, CIB2, CILK1, CIZ1, CLDN1, CLTB, COIL, COL27A1, COL9A2, CPNE4, CPSF1, CRACR2A, CRBN, CRLF3, CSK, CSNK2A2, CSPP1, CUL5, CYB561D1, DAPK2, DCAF5, DDX46,
DDX47, DEF6, DENND6B, DET1, DGAT1, DHX30, DIP2B, DNAAF3, DNAJC11, DNLZ, DNPH1, DOP1A, DPH7, DPP8, DRC2, DTD1, DTWD2, DUSP11, DVL1, DVL1P1, EEF2K, EEIG2, EHD2, EID2B, EIF2B4,
EIF2D, EIF3G, EIF5B, ENDOG, EP400, ERMP1, ERP29, ESAM, EXD1, EXOC3L1, EXOG, EXOSC6, EXT2, FAF2, FAM124A, FAM131C, FAM133A, FAM133B, FAM162A, FAM171A2, FAM221A, FAM241B, FAM3C, FAM50B, FBXO6,
FDXACB1, FHIP2A, FITM2, FLT3LG, FNDC1, FRA10AC1, FRG1, FRMD6, FXN, FXYD7, GDF15, GDPD1, GDPD5, GEMIN4, GFM1, GGACT, GLIPR1L2, GLTP, GOSR1, GOT2, GPR160, GRAMD1C, GRPR, GYS1, HCN3,
HDDC3, HECTD1, HECTD2, HERC6, HIC1, HINT3, HM13, HNRNPDL, HOMER3, HOXA6, HOXC10, HROB, HS1BP3, HSD3B7, HTR7, IBA57, IFT38, INTS15, IRAK2, IRF9, ITGA10, ITGA4, ITGA9, JADE1, KANSL1,
KCNK7, KCNT1, KCTD18, KCTD6, KDELR1, KIRREL3, KRTCAP2, LIN7B, LPGAT1, LRRC37A, LRRC37A2, LRRC37A3, LRRC37B, LRRC59, LRRC71, LRRD1, LSM11, LYRM9, MAPK1IP1L, MAPK8IP3, MAPT, MATCAP2, MED4, MELTF, METTL5,
MIEN1, MND1, MOB3B, MREG, MRPS2, MRPS33, MTERF1, MTHFS, MTMR9, MTRES1, MTUS2, MUS81, MYRF, MYT1, MZT2A, MZT2B, N4BP2, NABP2, NAE1, NBN, NCBP2, NCBP2L, NCBP3, NCKAP1, NCKIPSD,
NDUFAB1, NDUFAF3, NDUFAF4, NDUFAF6, NDUFB7, NHLRC1, NIPSNAP2, NKIRAS2, NLE1, NLRX1, NMBR, NOB1, NOC3L, NOL11, NOL7, NOL9, NOM1, NOP10, NOXA1, NSMCE4A, NSUN4, NUDT17, NUS1, NXPH3, NYAP1,
OCRL, ODAD3, OR2L13, P4HA1, PAIP1, PAIP2, PARL, PARP1, PCDHGA10, PCDHGA11, PCDHGA4, PCDHGB2, PCDHGB6, PCDHGB7, PCP4, PDZD9, PGAM1, PGAM4, PHAX, PIERCE2, PIGC, PIGH, PIK3C2B, PINK1, PKN3,
PLEKHG4, PLEKHJ1, PLK3, PMPCB, POLR2C, POLR3A, POMK, PPA2, PPIF, PPM1F, PPP1R1C, PPP1R3B, PPP1R3E, PPP1R9B, PPP2CB, PPP6C, PRDM4, PRKCQ, PRPF18, PRPF40B, PSG1, PSG3, PSG4, PSG6, PSG7,
PSG8, PSG9, PSMB9, PSMD6, PSTK, PTP4A2, PTPA, PTPRM, PTPRU, PXYLP1, QDPR, R3HCC1, RAB12, RABGGTA, RAG1, RAPGEF1, RARS1, RASGRP2, RBM45, RBPJL, RCC1, REPS1, REX1BD, RGS9, RILP,
RINT1, RNF14, RNF141, RNF144A, RNF215, RNF216, RNF7, RNLS, ROBO3, RP9, RPL10A, RPL11, RPL36, RPL38, RPL5, RPP40, RPS15, RPS17, RPS4X, RRP1, RRS1, RSAD1, RSF1, RUFY2, RWDD3,
SAAL1, SAXO1, SCAF8, SCAND1, SCAP, SCN4B, SCRN2, SGPL1, SLC25A48, SLC25A51, SLC25A52, SLC29A3, SLC35B2, SLC36A1, SLC39A8, SLC60A1, SLC9A1, SLC9A4, SMCO4, SNAPC5, SNRPD1, SNX19, SOX15, SPATA20, SPRYD7,
SRI, SRXN1, STAG1, STOML1, SUGCT, SUGT1, SYCE3, TAB1, TADA2B, TAF1C, TAMM41, TAP2, TBC1D9B, TEX261, TFEB, TIMCC, TLR1, TM7SF3, TMBIM1, TMEM106C, TMEM74B, TNFAIP3, TOMM20L, TOMM22, TOMM6,
TOX4, TPD52L1, TRAF6, TRAPPC5, TRMO, TRPC4AP, TSFM, TSHR, TSLIG3C, TSTD3P, TTC5, TTC7B, TTLL4, TYSND1, UBA1, UBE3D, UCHL3, ULK3, USP42, UTP25, VPS13D, VPS36, VPS37D, VPS4A, VSIR,
WFDC10A, WFDC10B, WNT1, XTBD1, XYLB, ZBBX, ZBTB33, ZC3H7A, ZCCHC4, ZDHHC1, ZDHHC18, ZFP64, ZGRF1, ZNF212, ZNF266, ZNF268, ZNF282, ZNF341, ZNF398, ZNF484, ZNF561, ZNF562, ZNF593, ZNF638

Study: PMC9314343
